Organism: Mus musculus
Source: Alliance of Genome Resources curated wild-type expression (part 3 of 3)
Aspect: anatomical structure
Further genes annotated only to more specific terms: 787

Genes expressed here, continued:
- Pdk3: (TS22, RNA in situ) PMID:14681479
- Pdlim5: (TS23, RNA in situ) PMID:21267068
- Pdpn: (TS23, RNA in situ) PMID:21267068
- Pdx1: (TS23, RNA in situ) PMID:21267068
- Pdxk: (TS22, RNA in situ) PMID:14681479
- Pdzrn4: (TS23, RNA in situ) PMID:21267068
- Peg12: (TS23, RNA in situ) PMID:21267068
- Peli2: (TS23, RNA in situ) PMID:21267068
- Penk: (TS22, RNA in situ) PMID:14681479
- Pex14: (TS22, RNA in situ) PMID:14681479
- Pfkfb2: (TS22, RNA in situ) PMID:14681479
- Pfkfb3: (TS23, RNA in situ) PMID:21267068; (TS22, RNA in situ) PMID:14681479
- Pfkl: (TS22, RNA in situ) PMID:14681479; (TS23, RNA in situ) PMID:21267068
- Pfkm: (TS22, RNA in situ) PMID:14681479
- Pfkp: (TS23, RNA in situ) PMID:21267068
- Pgam1: (TS22, RNA in situ) PMID:14681479
- Pgam2: (TS22, RNA in situ) PMID:14681479
- Pgk1: (TS22, RNA in situ) PMID:14681479
- Phc1: (TS22, RNA in situ) PMID:14681479
- Phospho1: (TS23, RNA in situ) PMID:21267068; (TS22, RNA in situ) PMID:14681479
- Phox2a: (TS22, RNA in situ) PMID:14681479
- Phox2b: (TS22, RNA in situ) PMID:14681479
- Phyhip: (TS23, RNA in situ) PMID:21267068
- Pigv: (TS22, RNA in situ) PMID:14681479
- Pigx: (TS22, RNA in situ) PMID:14681479
- Pik3c2b: (TS22, RNA in situ) PMID:14681479
- Pik3c3: (TS22, RNA in situ) PMID:14681479; (TS23, RNA in situ) PMID:21267068
- Pikfyve: (TS22, RNA in situ) PMID:14681479
- Pip5k1a: (TS22, RNA in situ) PMID:14681479
- Pitx1: (TS22, RNA in situ) PMID:14681479
- Pitx2: (TS22, RNA in situ) PMID:14681479; (TS23, RNA in situ) PMID:21267068
- Pitx3: (TS22, RNA in situ) PMID:14681479
- Pkd2: (TS20, RNA in situ) PMID:9716661
- Pklr: (TS22, RNA in situ) PMID:14681479
- Pkm: (TS22, RNA in situ) PMID:14681479
- Pknox2: (TS17, RNA in situ) PMID:12412021; (TS17, immunohistochemistry) PMID:12412021; 1 more
- Pla2g12a: (TS22, RNA in situ) PMID:14681479
- Pla2g2e: (TS22, RNA in situ) PMID:14681479
- Pla2g2f: (TS22, RNA in situ) PMID:14681479
- Pla2g3: (TS22, RNA in situ) PMID:14681479
- Pla2g4b: (TS22, RNA in situ) PMID:14681479
- Pla2g7 (phospholipase A2, group VII (platelet-activating factor acetylhydrolase, plasma)): (TS22, RNA in situ) PMID:14681479
- Plac9: (TS23, RNA in situ) PMID:21267068
- Plau: (TS26, RNA in situ) PMID:7743938
- Plcb1: (TS22, RNA in situ) PMID:14681479
- Plcb3: (TS22, RNA in situ) PMID:14681479
- Plcb4: (TS22, RNA in situ) PMID:14681479
- Plcd1: (TS22, RNA in situ) PMID:14681479; (TS23, RNA in situ) PMID:21267068
- Plcd3 (phospholipase C, delta 3): (TS22, RNA in situ) PMID:14681479
- Plcg2: (TS23, RNA in situ) PMID:21267068; (TS22, RNA in situ) PMID:14681479
- Plch1: (TS22, RNA in situ) PMID:14681479
- Plcl2: (TS22, RNA in situ) PMID:14681479
- Plcz1: (TS22, RNA in situ) PMID:14681479
- Pld1: (TS22, RNA in situ) PMID:14681479
- Pld3: (TS22, RNA in situ) PMID:14681479
- Plekhb1: (TS23, RNA in situ) PMID:21267068
- Plk2: (TS22, RNA in situ) PMID:14681479
- Pln: (TS22, RNA in situ) PMID:14681479
- Plod1: (TS23, RNA in situ) PMID:21267068; (TS22, RNA in situ) PMID:14681479
- Plod2: (TS22, RNA in situ) PMID:14681479; (TS23, RNA in situ) PMID:21267068
- Plod3: (TS23, RNA in situ) PMID:21267068; (TS22, RNA in situ) PMID:14681479
- Plpp1: (TS22, RNA in situ) PMID:14681479
- Pls3: (TS20, RNA in situ) PMID:37751738
- Plxna3: (TS22, RNA in situ) PMID:14681479
- Plxnb1 (plexin B1): (TS22, RNA in situ) PMID:14681479
- Plxnb2: (TS22, RNA in situ) PMID:14681479
- Plxnc1 (plexin C1): (TS22, RNA in situ) PMID:14681479; (TS22, RNA in situ) PMID:17953485
- Pmch: (TS22, RNA in situ) PMID:14681479
- Pmel: (TS22, RNA in situ) PMID:14681479
- Pmm1: (TS22, RNA in situ) PMID:14681479
- Pnck: (TS22, RNA in situ) PMID:14681479; (TS22, RNA in situ) PMID:17953485
- Pnrc1: (TS22, RNA in situ) PMID:14681479
- Podn: (TS23, RNA in situ) PMID:21267068
- Pofut2: (TS22, RNA in situ) PMID:14681479
- Pold1: (TS22, RNA in situ) PMID:14681479
- Pole3: (TS22, RNA in situ) PMID:14681479
- Polr2l: (TS22, RNA in situ) PMID:14681479
- Polr3h: (TS22, RNA in situ) PMID:14681479
- Pomt2: (TS23, RNA in situ) PMID:21267068; (TS22, RNA in situ) PMID:14681479
- Pon1: (TS22, RNA in situ) PMID:14681479
- Pop4: (TS23, RNA in situ) PMID:21267068
- Pop5: (TS23, RNA in situ) PMID:21267068
- Por: (TS22, RNA in situ) PMID:14681479
- Porcn: (TS23, RNA in situ) PMID:21267068
- Pou3f1: (TS22, RNA in situ) PMID:14681479
- Pou3f4: (TS22, RNA in situ) PMID:14681479; (TS22, RNA in situ) PMID:17953485
- Pparg: (TS22, RNA in situ) PMID:14681479
- Ppox: (TS22, RNA in situ) PMID:14681479
- Ppp3ca: (TS23, RNA in situ) PMID:21267068
- Ppt1: (TS22, RNA in situ) PMID:14681479
- Prc1: (TS22, RNA in situ) PMID:14681479
- Prkar1b: (TS22, RNA in situ) PMID:14681479
- Prkca: (TS22, RNA in situ) PMID:14681479
- Prkcz: (TS22, RNA in situ) PMID:14681479
- Prkd1: (TS22, RNA in situ) PMID:16377259; (TS26, RNA in situ) PMID:16377259
- Prkd3: (TS22, RNA in situ) PMID:14681479
- Prkn: (TS22, RNA in situ) PMID:14681479; (TS22, RNA in situ) PMID:17953485
- Prob1: (TS23, RNA in situ) PMID:21267068
- Prodh2: (TS22, RNA in situ) PMID:14681479
- Prpf40a: (TS22, RNA in situ) PMID:14681479
- Prrx1: (TS22, RNA in situ) PMID:14681479
- Prrx2: (TS22, RNA in situ) PMID:14681479
- Prss23: (TS23, RNA in situ) PMID:21267068
- Prune2: (TS22, RNA in situ) PMID:14681479
- Psat1: (TS22, RNA in situ) PMID:14681479
- Psmc3: (TS22, RNA in situ) PMID:14681479
- Ptbp2 (polypyrimidine tract binding protein 2): (TS22, RNA in situ) PMID:14681479
- Ptch1 (patched 1): (TS23, RNA in situ) PMID:21267068
- Pten: (TS22, RNA in situ) PMID:14681479
- Ptgds: (TS22, RNA in situ) PMID:14681479
- Ptgfrn: (TS23, RNA in situ) PMID:21267068
- Ptgis: (TS22, RNA in situ) PMID:14681479
- Pth1r: (TS21, RNA in situ) PMID:7524627; (TS20, RNA in situ) PMID:7524627; 1 more
- Ptpn14: (TS23, RNA in situ) PMID:21267068
- Ptprd: (TS22, RNA in situ) PMID:14681479
- Ptprm: (TS22, RNA in situ) PMID:14681479
- Ptprt: (TS22, RNA in situ) PMID:14681479; (TS22, RNA in situ) PMID:17953485
- Ptpru: (TS22, RNA in situ) PMID:14681479
- Ptprv: (TS22, RNA in situ) PMID:15042706
- Pts: (TS22, RNA in situ) PMID:14681479
- Pvalb: (TS22, RNA in situ) PMID:14681479
- Pycr1: (TS23, RNA in situ) PMID:21267068; (TS22, RNA in situ) PMID:14681479
- Pycr2: (TS22, RNA in situ) PMID:14681479
- Pygo1: (TS23, RNA in situ) PMID:21267068
- Qpct: (TS22, RNA in situ) PMID:14681479
- Qprt: (TS22, RNA in situ) PMID:14681479
- Rab11fip4: (TS23, RNA in situ) PMID:21267068
- Rab38: (TS23, RNA in situ) PMID:21267068
- Rad54b: (TS22, RNA in situ) PMID:14681479
- Ramp1: (TS23, RNA in situ) PMID:21267068
- Rara: (TS22, RNA in situ) PMID:14681479
- Rarb: (TS21, RNA in situ) PMID:10842077
- Rars1 (arginyl-tRNA synthetase 1): (TS22, RNA in situ) PMID:14681479
- Rax: (TS22, RNA in situ) PMID:17953485; (TS22, RNA in situ) PMID:14681479
- Rbm11: (TS22, RNA in situ) PMID:14681479
- Rbm4: (TS22, RNA in situ) PMID:14681479
- Rcan1: (TS22, RNA in situ) PMID:14681479
- Rcn2: (TS23, RNA in situ) PMID:21267068
- Reg4: (TS23, RNA in situ) PMID:21267068
- Rela: (TS23, RNA in situ) PMID:21267068
- Relb: (TS23, RNA in situ) PMID:21267068
- Reln: (TS22, RNA in situ) PMID:14681479
- Rfx7: (TS22, RNA in situ) PMID:14681479
- Rhoa: (TS23, RNA in situ) PMID:21267068
- Rhpn1: (TS23, RNA in situ) PMID:21267068
- Rmi2: (TS23, RNA in situ) PMID:21267068
- Rnaset2a: (TS22, RNA in situ) PMID:14681479
- Rnaset2b: (TS22, RNA in situ) PMID:14681479
- Rnf128: (TS22, RNA in situ) PMID:14681479
- Rnf149: (TS22, RNA in situ) PMID:14681479
- Ror1: (TS22, RNA in situ) PMID:14681479
- Rora: (TS22, RNA in situ) PMID:17953485; (TS22, RNA in situ) PMID:14681479; 1 more
- Rorb: (TS22, RNA in situ) PMID:17953485; (TS22, RNA in situ) PMID:14681479
- Rpn1: (TS22, RNA in situ) PMID:14681479
- Rpn2: (TS22, RNA in situ) PMID:14681479
- Rpp14: (TS22, RNA in situ) PMID:14681479
- Rpp25: (TS22, RNA in situ) PMID:14681479
- Rps6ka2 (ribosomal protein S6 kinase A2): (TS22, RNA in situ) PMID:14681479
- Rrm2: (TS22, RNA in situ) PMID:14681479
- Rsph1: (TS22, RNA in situ) PMID:14681479
- Rspo2: (TS23, RNA in situ) PMID:21267068
- Rspo3: (TS23, RNA in situ) PMID:21267068
- Rtn2: (TS22, RNA in situ) PMID:14681479
- Runx1: (TS22, RNA in situ) PMID:14681479; (TS23, RNA in situ) PMID:21267068; 1 more
- Runx1t1: (TS22, RNA in situ) PMID:14681479
- Runx2: (TS22, RNA in situ) PMID:10572046; (TS22, RNA in situ) PMID:14681479; 4 more
- Runx3: (TS23, RNA in situ) PMID:21267068; (TS22, RNA in situ) PMID:14681479
- Rxrg (retinoid X receptor gamma): (TS22, RNA in situ) PMID:14681479
- Ryk: (TS22, RNA in situ) PMID:14681479
- S100a10: (TS22, RNA in situ) PMID:14681479
- S100a9: (TS23, RNA in situ) PMID:21267068
- S100b: (TS22, RNA in situ) PMID:14681479
- Samd3 (sterile alpha motif domain containing 3): (TS22, RNA in situ) PMID:14681479; (TS22, RNA in situ) PMID:17953485
- Satb1: (TS22, RNA in situ) PMID:14681479
- Satb2: (TS23, RNA in situ) PMID:21267068
- Sbk1 (SH3-binding kinase 1): (TS22, RNA in situ) PMID:14681479
- Scd2: (TS22, RNA in situ) PMID:14681479
- Scd3: (TS23, RNA in situ) PMID:21267068
- Scg2: (TS22, RNA in situ) PMID:14681479
- Scn5a: (TS23, RNA in situ) PMID:21267068
- Sco2: (TS22, RNA in situ) PMID:14681479
- Scube2: (TS23, RNA in situ) PMID:21267068
- Scx: (TS19, RNA in situ) PMID:10804169; (TS20, RNA in situ) PMID:14568104
- Sdha: (TS22, RNA in situ) PMID:14681479
- Sdhc: (TS22, RNA in situ) PMID:14681479
- Sdhd: (TS22, RNA in situ) PMID:14681479
- Sec11a: (TS22, RNA in situ) PMID:14681479
- Sec11c: (TS22, RNA in situ) PMID:14681479
- Sec16b: (TS23, RNA in situ) PMID:21267068
- Sem1: (TS22, RNA in situ) PMID:14681479
- Sema3c: (TS22, RNA in situ) PMID:14681479
- Sema5a: (TS22, RNA in situ) PMID:14681479
- Sema7a (sema domain, immunoglobulin domain (Ig), and GPI membrane anchor, (semaphorin) 7A): (TS22, RNA in situ) PMID:14681479
- Sepsecs: (TS22, RNA in situ) PMID:14681479
- Septin5: (TS22, RNA in situ) PMID:14681479
- Serpina3k: (TS23, RNA in situ) PMID:21267068
- Serpine2: (TS23, RNA in situ) PMID:21267068
- Serpinf1: (TS22, RNA in situ) PMID:14681479
- Serpinh1: (TS24, RNA in situ) PMID:9853961
- Sertad4b: (TS22, RNA in situ) PMID:14681479
- Sfi1: (TS23, RNA in situ) PMID:21267068
- Sfrp2: (TS23, RNA in situ) PMID:21267068; (TS22, RNA in situ) PMID:14681479
- Sfrp5: (TS22, RNA in situ) PMID:14681479; (TS23, RNA in situ) PMID:21267068
- Sgk3 (serum/glucocorticoid regulated kinase 3): (TS22, RNA in situ) PMID:14681479
- Sgms2: (TS22, RNA in situ) PMID:14681479; (TS28, RT-PCR) PMID:31202927
- Sgpl1: (TS22, RNA in situ) PMID:14681479
- Sh3bgr: (TS22, RNA in situ) PMID:14681479
- Shc2 (SHC (Src homology 2 domain containing) transforming protein 2): (TS23, RNA in situ) PMID:21267068
- Shh: (TS22, RNA in situ) PMID:14681479
- Shisa3: (TS23, RNA in situ) PMID:21267068
- Shmt2: (TS23, RNA in situ) PMID:21267068
- Shroom1: (TS22, RNA in situ) PMID:14681479
- Siah1b: (TS22, RNA in situ) PMID:14681479
- Sik1: (TS22, RNA in situ) PMID:14681479
- Sim2: (TS22, RNA in situ) PMID:14681479
- Six2: (TS19, RNA in situ) PMID:18570229
- Sla: (TS22, RNA in situ) PMID:14681479; (TS22, RNA in situ) PMID:17953485
- Slc10a3: (TS22, RNA in situ) PMID:14681479
- Slc12a9: (TS22, RNA in situ) PMID:14681479
- Slc13a1: (TS28, RT-PCR) PMID:31202927; (TS22, RNA in situ) PMID:14681479
- Slc14a1: (TS22, RNA in situ) PMID:14681479
- Slc16a3: (TS28, RT-PCR) PMID:31202927; (TS22, RNA in situ) PMID:14681479
- Slc19a1: (TS22, RNA in situ) PMID:14681479
- Slc22a17 (solute carrier family 22 (organic cation transporter), member 17): (TS22, RNA in situ) PMID:14681479
- Slc22a4: (TS23, RNA in situ) PMID:21267068
- Slc22a6: (TS23, RNA in situ) PMID:21267068
- Slc25a21: (TS22, RNA in situ) PMID:14681479
- Slc26a2: (TS22, RNA in situ) PMID:14681479
- Slc27a1: (TS22, RNA in situ) PMID:14681479; (TS23, RNA in situ) PMID:21267068
- Slc27a3: (TS22, RNA in situ) PMID:14681479
- Slc32a1: (TS22, RNA in situ) PMID:14681479
- Slc34a1: (TS23, RNA in situ) PMID:21267068
- Slc36a2 (solute carrier family 36 (proton/amino acid symporter), member 2): (TS22, RNA in situ) PMID:14681479
- Slc38a10: (TS22, RNA in situ) PMID:14681479
- Slc38a7: (TS22, RNA in situ) PMID:14681479
- Slc39a14: (TS22, RNA in situ) PMID:14681479; (TS23, RNA in situ) PMID:21267068
- Slc5a3: (TS22, RNA in situ) PMID:14681479
- Slc6a1: (TS22, RNA in situ) PMID:17953485; (TS22, RNA in situ) PMID:14681479
- Slc9a1: (TS22, RNA in situ) PMID:14681479
- Slco4c1: (TS22, RNA in situ) PMID:14681479
- Slfn3: (TS22, RNA in situ) PMID:14681479
- Slitrk1: (TS23, RNA in situ) PMID:21267068
- Smad1: (TS20, immunohistochemistry) PMID:18789316; (TS22, RNA in situ) PMID:14681479
- Smad2: (TS23, western) PMID:36965031; (TS20, immunohistochemistry) PMID:12799085; 1 more
- Smad9: (TS19, knock-in reporter) PMID:16765933
- Smarca4 (SWI/SNF related, matrix associated, actin dependent regulator of chromatin, subfamily a, member 4): (TS20, RNA in situ) PMID:7904967
- Smim11 (small integral membrane protein 11): (TS22, RNA in situ) PMID:14681479
- Smoc1: (TS23, RNA in situ) PMID:21267068
- Smoc2: (TS22, RNA in situ) PMID:22152679
- Smpd1: (TS22, RNA in situ) PMID:14681479
- Smpd2: (TS22, RNA in situ) PMID:14681479
- Smpd3: (TS22, RNA in situ) PMID:14681479; (TS23, RNA in situ) PMID:21267068
- Smpx: (TS22, RNA in situ) PMID:14681479
- Snai1: (TS21, RNA in situ) PMID:1295727
- Snhg8: (TS22, RNA in situ) PMID:14681479
- Son: (TS22, RNA in situ) PMID:14681479
- Sorcs2: (TS24, RNA in situ) PMID:11165493
- Sost: (TS27, knock-in reporter) PMID:23994639
- Sostdc1: (TS23, RNA in situ) PMID:21267068
- Sox10 (SRY (sex determining region Y)-box 10): (TS22, immunohistochemistry) PMID:36965031; (TS20, RNA in situ) PMID:41155247; 2 more
- Sox11: (TS22, RNA in situ) PMID:14681479
- Sox5 (SRY (sex determining region Y)-box 5): (TS22, RNA in situ) PMID:14681479
- Sox8 (SRY (sex determining region Y)-box 8): (TS23, RNA in situ) PMID:21267068
- Sox9: (TS17, RNA in situ) PMID:12124942; (TS19, RNA in situ) PMID:10804169; 2 more
- Sparc: (TS27, RNA in situ) PMID:2440898; (TS26, northern) PMID:3339096
- Spcs1: (TS22, RNA in situ) PMID:14681479
- Spcs2: (TS22, RNA in situ) PMID:14681479
- Spdef: (TS22, RNA in situ) PMID:14681479
- Spi1: (TS22, RNA in situ) PMID:14681479
- Spink8: (TS19, RT-PCR) PMID:19164599
- Spmip6: (TS23, RNA in situ) PMID:21267068
- Spp1: (TS26, northern) PMID:3339096
- Spr: (TS22, RNA in situ) PMID:14681479
- Sprr1a: (TS22, RNA in situ) PMID:14681479
- Srebf1: (TS22, RNA in situ) PMID:14681479; (TS23, RNA in situ) PMID:21267068
- Srm: (TS22, RNA in situ) PMID:14681479
- Ssr4: (TS23, RNA in situ) PMID:21267068
- St3gal3: (TS22, RNA in situ) PMID:14681479
- St6gal1: (TS22, RNA in situ) PMID:14681479
- St8sia1: (TS22, RNA in situ) PMID:14681479
- Stard3nl: (TS23, RNA in situ) PMID:21267068
- Stat4: (TS23, RNA in situ) PMID:21267068
- Stc1: (TS23, RNA in situ) PMID:21267068; (TS17, RNA in situ) PMID:11691643
- Stil: (TS22, RNA in situ) PMID:14681479
- Stk25: (TS22, RNA in situ) PMID:14681479
- Stk26: (TS22, RNA in situ) PMID:14681479
- Stk36: (TS23, RNA in situ) PMID:21267068
- Stmn3: (TS22, RNA in situ) PMID:14681479; (TS23, RNA in situ) PMID:21267068
- Stmn4 (stathmin-like 4): (TS22, RNA in situ) PMID:14681479
- Sucla2: (TS22, RNA in situ) PMID:14681479
- Suclg1: (TS22, RNA in situ) PMID:14681479
- Sulf1: (TS22, RNA in situ) PMID:18213582
- Sulf2 (sulfatase 2): (TS22, RNA in situ) PMID:18213582
- Sult1c2 (sulfotransferase family, cytosolic, 1C, member 2): (TS23, RNA in situ) PMID:21267068
- Sult2b1: (TS22, RNA in situ) PMID:14681479
- Suox: (TS22, RNA in situ) PMID:14681479
- Sv2b: (TS22, RNA in situ) PMID:14681479
- Sv2c: (TS22, RNA in situ) PMID:14681479
- Svop: (TS22, RNA in situ) PMID:14681479
- Syncrip: (TS22, RNA in situ) PMID:14681479
- Syne1: (TS22, RNA in situ) PMID:14681479
- Synpo: (TS23, RNA in situ) PMID:21267068
- Syt10: (TS22, RNA in situ) PMID:14681479
- Syt11: (TS22, RNA in situ) PMID:14681479
- Syt13: (TS22, RNA in situ) PMID:14681479
- Syt3 (synaptotagmin III): (TS22, RNA in situ) PMID:14681479
- Syt6: (TS22, RNA in situ) PMID:17953485; (TS22, RNA in situ) PMID:14681479
- Syt7: (TS22, RNA in situ) PMID:14681479
- Tab2: (TS22, RNA in situ) PMID:14681479
- Tacr1: (TS22, RNA in situ) PMID:14681479
- Tacr3: (TS22, RNA in situ) PMID:14681479
- Taf1d: (TS22, RNA in situ) PMID:14681479
- Tal1: (TS22, immunohistochemistry) PMID:8118024
- Taldo1: (TS22, RNA in situ) PMID:14681479
- Tbcc: (TS23, RNA in situ) PMID:21267068
- Tbk1: (TS22, RNA in situ) PMID:14681479
- Tbr1: (TS22, RNA in situ) PMID:14681479
- Tbxas1: (TS22, RNA in situ) PMID:14681479
- Tcam1: (TS23, RNA in situ) PMID:21267068
- Tcf12 (transcription factor 12): (TS22, RNA in situ) PMID:14681479
- Tcf4 (transcription factor 4): (TS22, RNA in situ) PMID:14681479; (TS23, RNA in situ) PMID:21267068
- Tcf7: (TS23, RNA in situ) PMID:21267068; (TS22, RNA in situ) PMID:14681479
- Tcf7l1: (TS22, RNA in situ) PMID:14681479; (TS23, RNA in situ) PMID:21267068
- Tcof1: (TS23, RNA in situ) PMID:21267068
- Tcp11l2: (TS23, RNA in situ) PMID:21267068
- Tecr: (TS22, RNA in situ) PMID:14681479
- Tenm1: (TS22, RNA in situ) PMID:14681479
- Tenm2: (TS22, RNA in situ) PMID:14681479; (TS22, RNA in situ) PMID:17953485
- Tenm3: (TS22, RNA in situ) PMID:14681479
- Tesk2: (TS22, RNA in situ) PMID:14681479
- Tex48: (TS23, RNA in situ) PMID:21267068
- Tff1 (trefoil factor 1): (TS22, RNA in situ) PMID:14681479
- Tff2: (TS22, RNA in situ) PMID:14681479
- Tff3: (TS22, RNA in situ) PMID:14681479
- Tgfb3: (TS21, western) PMID:36965031; (TS20, RNA in situ) PMID:1707784; 5 more
- Tgfbi: (TS23, RNA in situ) PMID:21267068; (TS25, RNA in situ) PMID:12963107; 3 more
- Tgfbr2: (TS21, RNA in situ) PMID:8541216
- Tgm2: (TS22, RNA in situ) PMID:14681479
- Tgtp1: (TS22, RNA in situ) PMID:14681479
- Tgtp2: (TS22, RNA in situ) PMID:14681479
- Thbs1: (TS23, RNA in situ) PMID:21267068
- Thra: (TS22, RNA in situ) PMID:14681479
- Thrsp: (TS22, RNA in situ) PMID:14681479
- Timp1: (TS23, RNA in situ) PMID:21267068; (TS25, RNA in situ) PMID:1480037
- Tkt: (TS22, RNA in situ) PMID:14681479
- Tle2: (TS22, RNA in situ) PMID:14681479
- Tle3 (transducin-like enhancer of split 3): (TS22, RNA in situ) PMID:14681479
- Tm7sf3 (transmembrane 7 superfamily member 3): (TS22, RNA in situ) PMID:14681479
- Tmc1: (TS23, RNA in situ) PMID:21267068
- Tmc5: (TS23, RNA in situ) PMID:21267068
- Tmed3: (TS23, RNA in situ) PMID:21267068
- Tmeff1: (TS22, RNA in situ) PMID:14681479
- Tmem119: (TS23, RNA in situ) PMID:21267068
- Tmem132d: (TS23, RNA in situ) PMID:21267068
- Tmem176b: (TS22, RNA in situ) PMID:14681479
- Tmem214: (TS23, RNA in situ) PMID:21267068
- Tmem50b (transmembrane protein 50B): (TS23, RNA in situ) PMID:21267068
- Tmem54: (TS22, RNA in situ) PMID:14681479
- Tmem59: (TS23, RNA in situ) PMID:21267068
- Tmem97: (TS23, RNA in situ) PMID:21267068
- Tmod3: (TS22, RNA in situ) PMID:14681479
- Tmpo: (TS22, RNA in situ) PMID:14681479
- Tmsb15l: (TS23, RNA in situ) PMID:21267068
- Tmtc2: (TS23, RNA in situ) PMID:21267068
- Tmtc3: (TS20, knock-in reporter) PMID:21956870
- Tnc: (TS23, RNA in situ) PMID:21267068
- Tnfaip1: (TS23, RNA in situ) PMID:21267068
- Tnfaip8: (TS23, RNA in situ) PMID:21267068
- Tnfsf12: (TS23, RNA in situ) PMID:21267068
- Tnfsf4 (tumor necrosis factor (ligand) superfamily, member 4): (TS23, RNA in situ) PMID:21267068
- Tnni3 (troponin I, cardiac 3): (TS22, RNA in situ) PMID:14681479
- Tns2 (tensin 2): (TS23, RNA in situ) PMID:21267068
- Tox: (TS23, RNA in situ) PMID:21267068
- Tpi1: (TS22, RNA in situ) PMID:14681479
- Tpm1: (TS23, RNA in situ) PMID:21267068
- Tram2: (TS23, RNA in situ) PMID:21267068
- Treh: (TS22, RNA in situ) PMID:14681479
- Trhr: (TS22, RNA in situ) PMID:14681479
- Trib2: (TS22, RNA in situ) PMID:14681479
- Trim24: (TS20, RNA in situ) PMID:10525195
- Trim45: (TS23, RNA in situ) PMID:21267068
- Trip10: (TS23, RNA in situ) PMID:21267068
- Trip13 (thyroid hormone receptor interactor 13): (TS23, RNA in situ) PMID:21267068
- Trmt10a: (TS23, RNA in situ) PMID:21267068
- Trmt1l: (TS24, knock-in reporter) PMID:17198746
- Trp53bp2: (TS22, RNA in situ) PMID:14681479
- Trp53inp1: (TS22, RNA in situ) PMID:14681479
- Trps1: (TS19, RNA in situ) PMID:14516672; (TS23, RNA in situ) PMID:21267068; 1 more
- Trpv4: (TS20, knock-in reporter) PMID:33620083
- Tsc22d1: (TS22, RNA in situ) PMID:14681479
- Tsga10ip: (TS23, RNA in situ) PMID:21267068
- Tspan3: (TS23, RNA in situ) PMID:21267068
- Tspo: (TS22, RNA in situ) PMID:14681479
- Tst: (TS22, RNA in situ) PMID:14681479
- Ttc16: (TS23, RNA in situ) PMID:21267068
- Ttc3: (TS20, RNA in situ) PMID:10473140; (TS21, RNA in situ) PMID:10473140
- Ttyh1 (tweety family member 1): (TS22, RNA in situ) PMID:17953485; (TS22, RNA in situ) PMID:14681479
- Tubb4a: (TS22, RNA in situ) PMID:14681479
- Tut7: (TS23, RNA in situ) PMID:21267068
- Twsg1: (TS20, RNA in situ) PMID:18789316; (TS21, immunohistochemistry) PMID:16905550
- Txndc12: (TS22, RNA in situ) PMID:14681479
- Txnrd1: (TS22, RNA in situ) PMID:14681479
- Tymp: (TS22, RNA in situ) PMID:14681479
- Tyrp1: (TS23, RNA in situ) PMID:21267068; (TS22, RNA in situ) PMID:14681479
- U2af1: (TS23, RNA in situ) PMID:21267068
- Ube2g2: (TS22, RNA in situ) PMID:14681479
- Ube2k: (TS22, RNA in situ) PMID:14681479
- Ube3c: (TS22, RNA in situ) PMID:14681479
- Ube4b (ubiquitination factor E4B): (TS22, RNA in situ) PMID:14681479
- Ubxn10: (TS23, RNA in situ) PMID:21267068
- Uck2: (TS22, RNA in situ) PMID:14681479
- Ugdh: (TS22, RNA in situ) PMID:14681479
- Ugp2: (TS22, RNA in situ) PMID:14681479
- Unc5a: (TS23, RNA in situ) PMID:21267068
- Unc5c: (TS23, RNA in situ) PMID:21267068
- Unc5cl: (TS23, RNA in situ) PMID:21267068
- Uncx: (TS22, RNA in situ) PMID:14681479; (TS21, RNA in situ) PMID:9286595
- Upk2: (TS23, RNA in situ) PMID:21267068
- Uqcr11: (TS22, RNA in situ) PMID:14681479
- Uqcrc1 (ubiquinol-cytochrome c reductase core protein 1): (TS22, RNA in situ) PMID:14681479
- Uqcrc2: (TS22, RNA in situ) PMID:14681479
- Uqcrq: (TS22, RNA in situ) PMID:14681479
- Uros: (TS22, RNA in situ) PMID:14681479
- Usp16: (TS22, RNA in situ) PMID:14681479
- Usp18: (TS23, RNA in situ) PMID:21267068
- Vamp2: (TS22, RNA in situ) PMID:14681479
- Vasn: (TS23, knock-in reporter) PMID:22426063; (TS19, RNA in situ) PMID:22426063; 4 more
- Vdac2: (TS22, RNA in situ) PMID:14681479
- Vdr: (TS22, RNA in situ) PMID:14681479
- Vegfd: (TS25, RNA in situ) PMID:9622638
- Vim: (TS22, RNA in situ) PMID:14681479
- Vip: (TS22, RNA in situ) PMID:14681479
- Vipr2: (TS22, RNA in situ) PMID:14681479
- Vldlr: (TS22, RNA in situ) PMID:14681479
- Wars1: (TS22, RNA in situ) PMID:14681479
- Wars2: (TS22, RNA in situ) PMID:14681479
- Wif1: (TS22, RNA in situ) PMID:14681479; (TS23, RNA in situ) PMID:21267068
- Wnk1: (TS22, RNA in situ) PMID:14681479
- Wnt10a (WNT family member 10A): (TS20, northern) PMID:8875992; (TS23, RNA in situ) PMID:21267068; 1 more
- Wnt10b: (TS20, northern) PMID:8875992; (TS23, RNA in situ) PMID:21267068; 1 more
- Wnt16 (WNT family member 16): (TS23, RNA in situ) PMID:21267068; (TS22, RNA in situ) PMID:14681479
- Wnt2b: (TS23, RNA in situ) PMID:21267068; (TS22, RNA in situ) PMID:14681479; 1 more
- Wnt4: (TS22, RNA in situ) PMID:14681479; (TS23, RNA in situ) PMID:21267068
- Wnt5a: (TS20, RNA in situ) PMID:10021340
- Wnt5b: (TS23, RNA in situ) PMID:21267068; (TS22, RNA in situ) PMID:14681479
- Wnt6 (WNT family member 6): (TS23, RNA in situ) PMID:21267068; (TS22, RNA in situ) PMID:14681479
- Wnt7b: (TS23, RNA in situ) PMID:21267068; (TS22, RNA in situ) PMID:14681479; 1 more
- Wnt8a: (TS23, RNA in situ) PMID:21267068; (TS22, RNA in situ) PMID:14681479
- Wnt9a: (TS23, RNA in situ) PMID:21267068; (TS22, RNA in situ) PMID:14681479
- Wscd2 (WSC domain containing 2): (TS23, RNA in situ) PMID:21267068
- Wt1 (WT1 transcription factor): (TS22, RNA in situ) PMID:14681479
- Wwp2: (TS23, RNA in situ) PMID:21267068
- Xpo1: (TS22, RNA in situ) PMID:14681479
- Yars1: (TS22, RNA in situ) PMID:14681479
- Ywhae: (TS22, RNA in situ) PMID:14681479
- Ywhag: (TS22, RNA in situ) PMID:14681479
- Ywhah: (TS22, RNA in situ) PMID:14681479
- Zbtb16: (TS22, RNA in situ) PMID:14681479
- Zbtb18: (TS22, RNA in situ) PMID:14681479
- Zbtb20: (TS22, RNA in situ) PMID:14681479; (TS22, RNA in situ) PMID:17953485
- Zc3h18: (TS23, RNA in situ) PMID:21267068
- Zc3h7a: (TS23, RNA in situ) PMID:21267068
- Zcchc3: (TS23, RNA in situ) PMID:21267068
- Zfand5: (TS22, RNA in situ) PMID:14681479
- Zfhx3 (zinc finger homeobox 3): (TS23, RNA in situ) PMID:21267068
- Zfp469: (TS23, RNA in situ) PMID:21267068
- Zfp474: (TS23, RNA in situ) PMID:21267068
- Zfp503: (TS22, RNA in situ) PMID:14681479
- Zfp553: (TS23, RNA in situ) PMID:21267068
- Zfp788 (zinc finger protein 788): (TS22, RNA in situ) PMID:14681479
- Zfp932: (TS23, RNA in situ) PMID:21267068
- Zpld1 (zona pellucida like domain containing 1): (TS23, RNA in situ) PMID:21267068

Structure: axial skeleton
Identifier: EMAPA:17214
Parent terms: part of skeleton
Child terms with annotated genes: axial skeleton cervical region (108); axial skeleton lumbar region (91); sclerotome condensation (6); axial skeleton thoracic region (927); axial skeleton sacral region (72); axial skeleton tail region (194); vertebral cartilage condensation (347); vertebral pre-cartilage condensation (111); vertebra (200); vertebral column (2); intervertebral joint (236)
